Gene set: TG(18:3(6Z,9Z,12Z)/20:5(5Z,8Z,11Z,14Z,17Z)/22:6(4Z,7Z,10Z,13Z,16Z,19Z))
Species: Homo sapiens
Database: Harmonizome dataset HMDB Metabolites of Enzymes
Link: http://www.hmdb.ca/metabolites/HMDB53221
Set type: metabolite
Association: protein-metabolite associations by manual literature curation
Measurement: association by literature curation

Genes (34):
APOA1 APOA4 APOA5 APOB APOC3 APOE CD36 CEL CES1 CETP CPT1A CPT1B CPT2 DGAT1 DGAT2 LIPA LIPC LIPE LIPF LIPG LPL MGLL MOGAT1 MOGAT2 MOGAT3
MTTP P4HB PLB1 PNLIP PNLIPRP1 PNLIPRP2 PNPLA3 PNPLA4 SLC27A1
